wing disc posterior compartment
Drosophila melanogaster, Alliance of Genome Resources curated wild-type expression

The posterior compartment of the wing disc.

Identifier: FBbt:00008110
Parent terms: is a dorsal thoracic disc posterior compartment; part of wing disc

Genes expressed here (8):
- cos (costa): (third instar larval stage, immunohistochemistry) PMID:22306085
- en (engrailed): (pupal stage P5, in situ reporter) PMID:21379328; (third instar larval stage, in situ reporter) PMID:16171794; 11 more
- hh (hedgehog): (third instar larval stage, in situ reporter) PMID:8166882; (third instar larval stage, in situ reporter) PMID:26121667; 4 more
- inv (invected): (third instar larval stage, RNA in situ) PMID:2892756
- salm (spalt major): (third instar larval stage, immunohistochemistry) PMID:15079076
- smo (smoothened): (third instar larval stage, immunohistochemistry) PMID:23385085
- Sulf1 (Sulfated): (early third instar larval stage, RNA in situ) PMID:21806980
- Ubx (Ultrabithorax): (third instar larval stage, in situ reporter) PMID:10410908
